Organism: Homo sapiens
Source: ChEA3 tissue library, prostate
Content: genes co-expressed with the factor in samples of this tissue

Co-expressed genes (300):
DUOXA1, B3GNT8, KRT16P3, KRT17P1, TGM5, TMPRSS4, NECTIN4, KRT4, KRT13, TPSP2, SDCBP2, FOXI2, ELF3, KRT17P2, GRHL3, DUOXA2, RHCG, DUOX2, FA2H, CAPN14, RAPGEFL1, CYP2AB1P, PGLYRP3, EPHX3, MUC20P1,
PRSS22, KRT23, CLDN4, RNF39, PTPRH, HCG4B, AC015688.3, EPS8L1, MAP3K8, AC011513.3, CLCA4, CEACAM7, PIK3IP1, OVOL1, B4GALNT3, RP11-314N13.10, HLA-G, TRIM31, DTX4, HCG4P11, RHOV, GRB7, GRHL1, NR1D1, GABRR2,
CRYBG2, VGLL1, SMIM5, DEFB1, KRT78, APOL1, GPX2, PADI1, FOXN1, HCAR3, NCCRP1, WFDC2, SPRR2G, MYZAP, PIM1, AC069513.1, LYPD3, HCG4P8, DUOX1, SPRR3, ARRDC2, PPP1R15A, APOBEC3A, GCOM1, CASP1P2,
GGT6, VILL, CH17-431G21.1, HK2P1, KLF5, KRT19P1, AC234582.2, PDLIM4, SRPX2, DNAJC19P3, HES1, DUSP5, ADM, ALOX12, KRT16P1, TJP2, TTC9, RASSF5, SULT2B1, ZBTB7C, GARIN4, C15orf62, CEACAM5, TGM7, MUC20,
AMN, MUC4, LCN1P1, ECM1, MUC21, TACSTD2, RNASE7, SCGB1A1, TBC1D3D, LPCAT4, CXCL17, TJP3, CDCA4P2, DEDD2, AKR1C2, RNF183, IER5, TBC1D3C, PLEKHG6, KRT16P2, HAPLN3, MTCO1P40, HLA-H, GLRXP3, MXD1,
TRIM29, SERPINB3, LRRC8A, SLC25A47P1, TRPV4, HCG4P3, ASS1, PLAAT2, MYH14, KRT17P3, IFNGR2, GNA15, LIPH, PPL, DHRS9, FOXQ1, CD7, HS3ST6, CSTB, CEACAM6, MSLN, MAB21L4, IFFO2, RIPK4, CYP4F11,
DENND2C, TMBIM1, CCDC120, RDH13, SGPP2, PRDM1, INPP1, DSG4, TICAM1, ADAM8, RAB11FIP1, GPR15LG, KCND1, CYP4F12, GPRC5A, MAP1LC3B2, HCG4P7, ADGRF4, MTCO3P22, LY6D, GTF2IRD1, AKR1C1, ABI1, KLF4, GJB4,
RARG, GATA3, SMAD3, S100P, FUT3, SMURF1, TGM1, GALNT5, SPNS2, B3GNT3, INSYN1, KPNA7, SCGB3A1, UPK3BP1, ETS2, SBSN, CXCL16, ARHGAP27, HCAR2, MMP28, RPL39P5, TNFAIP2, SLC25A28, RP13-104F24.3, A4GALT,
BICD1P1, DAPP1, CYP2A6, GABRP, RP11-342M1.6, ALS2CL, ZDHHC13, CTD-2576F9.1, GDPD3, SLC26A9, MAP3K9, FOXE1, GLUL, CARD17P, RPTN, KRT15, WHAMM, PLBD1, GABRE, SERPINB1, HLA-E, CYP2B7P, PNPLA2, C10orf55, BHLHE40,
LOC440461, RP11-432N13.2, TRIP10, LDAF1, AQP3, NRARP, RP11-927P21.5, ITPRIP, TMPRSS11D, ANXA1, CDKN1C, NDRG2, ARHGAP23, BATF2, IL20, ZNF219, RP11-1166P10.1, ST6GALNAC2, MYO5B, SEMA3B, YPEL3, HSPA1B, VSIG2, LGALS3, TMEM92,
CASP1, KLK10, GSDMC, ATP2B4, IRF2, PIK3C2B, IL1R2, LOXL4, IRF6, PLEKHM1, TMEM238L, PABPC1P1, HSPA6, ADGRF1, PHLDA3, GJB3, ACTG1P14, PLAUR, CDK18, UBALD2, GBP2, TBC1D3E, TBX6, GADD45A, CBLC,
SRC, NEURL3, TIAM1, PSTPIP2, AC254560.1, CEACAM1, LAYN, BICDL2, TYMP, UGT1A8, CYP24A1, PHYHIP, PGLYRP4, C6orf132, TEAD3, KCNK1, TMPRSS11A, GPR87, CRABP2, CD82, ZC3H12A, IL1RN, EVPL, PLEKHF1, METRNL

Transcription factor: ZNF750 (zinc finger protein 750)
